Relations of Homo sapiens BLID in MSigDB transcription factor motif sets, through Pathway Commons

BLID has its expression controlled by FOXF2; FOXJ1; FOXJ2; LEF1; YY1.